Cell type: VendAC_14, allen brain
Species: Homo sapiens
Database: Human Reference Atlas ASCT+B tables
Located in: brain
Organ: allen brain
References: Siletti, Kimberly et al. 2022. "Transcriptomic diversity of cell types across the adult human brain." bioRxiv. https://doi.org/10.1101/2022.10.12.511898; https://doi.org/10.1101/2022.10.12.511898

Gene markers (2):
- HERC2P3 (HERC2 pseudogene 3)
- SEMA3G (semaphorin 3G)
